maternal aggressive behavior (GO:0002125)
Mus musculus, miEAA, GO Annotations indirect mature

microRNAs (1):
- mmu-miR-5098
